Organism: Rattus norvegicus
Source: Gene Ontology annotations
Aspect: biological process
Evidence codes: IBA biological aspect of ancestor; IDA direct assay; IEA electronic annotation; IEP expression pattern; IMP mutant phenotype; ISO sequence orthology; ISS sequence or structural similarity

Genes annotated directly (36):
- Actr3 (actin related protein 3): involved in, IEP PMID:10209028
- Akt1 (AKT serine/threonine kinase 1): involved in, IDA PMID:15701816; ISS; ISO
- Arpc2 (actin related protein 2/3 complex, subunit 2): involved in, IMP PMID:15252126
- Baiap2 (BAR/IMD domain containing adaptor protein 2): involved in, IEP PMID:17855387
- Becn1 (beclin 1): involved in, IEP PMID:20539009
- Bloc1s6 (biogenesis of lysosomal organelles complex 1 subunit 6): involved in, IEA
- Cad (carbamoyl-phosphate synthetase 2, aspartate transcarbamylase, and dihydroorotase): involved in, IEP PMID:10659854
- Cfl1 (cofilin 1): involved in, IMP PMID:23704350; IEP PMID:26324884
- Cflar (CASP8 and FADD-like apoptosis regulator): involved in, IEP PMID:16033771
- Col1a1 (collagen type I alpha 1 chain): involved in, IEP PMID:2016852
- Dab2 (DAB adaptor protein 2): involved in, IDA PMID:12473651
- Dab2ip (DAB2 interacting protein): involved in, IDA PMID:11812785
- Erbb4 (erb-b2 receptor tyrosine kinase 4): acts upstream of or within, ISO
- Errfi1 (ERBB receptor feedback inhibitor 1): involved in, IEP PMID:15556944
- Fos (Fos proto-oncogene, AP-1 transcription factor subunit): involved in, IEP PMID:8603605
- Garem1 (GRB2 associated regulator of MAPK1 subtype 1): involved in, IBA; IEA; ISO
- Git1 (GIT ArfGAP 1): involved in, IDA PMID:18523162
- Grk2 (G protein-coupled receptor kinase 2): involved in, IMP PMID:24018045
- Gstp1 (glutathione S-transferase pi 1): involved in, IEP PMID:1908848
- Hnrnpa1 (heterogeneous nuclear ribonucleoprotein A1): involved in, IEP PMID:3062579
- Id1 (inhibitor of DNA binding 1): involved in, IEP PMID:7623812
- Igfals (insulin-like growth factor binding protein, acid labile subunit): involved in, IEP PMID:8070348
- Ireb2 (iron responsive element binding protein 2): involved in, IDA PMID:10889193
- Mapk1 (mitogen activated protein kinase 1): involved in, IEP PMID:8246947
- Mcm7 (minichromosome maintenance complex component 7): involved in, IEP PMID:19821535
- Med1 (mediator complex subunit 1): involved in, ISS; IEA; ISO
- Muc5ac (mucin 5AC, oligomeric mucus/gel-forming): involved in, IEP PMID:11769575
- Myc (MYC proto-oncogene, bHLH transcription factor): involved in, IEP PMID:7524476
- Nucleolin (nucleolin multifunctional protein): acts upstream of or within, ISO
- Pax2 (paired box 2): involved in, IEP PMID:11262416
- Ppp1r9b (protein phosphatase 1, regulatory subunit 9B): involved in, IEP PMID:10620493
- Ptprv (protein tyrosine phosphatase, receptor type, V): involved in, IEP PMID:8603605
- Rasa1 (RAS p21 protein activator 1): involved in, IDA PMID:2005883
- Snx6 (sorting nexin 6): involved in, IDA PMID:18523162
- Sox9 (SRY-box transcription factor 9): involved in, ISS; IEA; ISO
- Stat5b (signal transducer and activator of transcription 5B): involved in, IDA PMID:20639532

Genes annotated directly: involved in, IEA; ISO (9):
Zfp36l2 Knstrn Pde8a Mars1 Syap1 Iqgap1 Inpp5k Ptpn12 Dusp3

Genes annotated directly: involved in, ISO (8):
- Cripto (cripto, EGF-CFC family member)
- Pdpk1 (3-phosphoinositide dependent protein kinase-1)
- Foxc1 (forkhead box C1)
- Snai2 (snail family transcriptional repressor 2)
- Zpr1 (ZPR1 zinc finger)
- Bag4 (BAG cochaperone 4)
- Vil1 (villin 1)
- Dusp22 (dual specificity phosphatase 22)

Genes annotated directly: involved in, ISS; ISO (6):
Eef1a1, Erbb2, Plcg1, Ptpn11, Zfp36, Zfp36l1

GO term: cellular response to epidermal growth factor stimulus
Any process that results in a change in state or activity of a cell (in terms of movement, secretion, enzyme production, gene expression, etc.) as a result of an epidermal growth factor stimulus.
Identifier: GO:0071364
Synonyms: cellular response to EGF stimulus
Parent terms: is a response to epidermal growth factor; is a cellular response to growth factor stimulus
